Organism: Candida albicans SC5314
Source: Candida Genome Database phenotype annotations

Genes whose perturbation gives this phenotype (19):
- ABP1 (Abp1p): null, homozygous diploid, classical genetics, no defects in polarized growth detected PMID:17431925
- BZZ1 (Bzz1p): null, homozygous diploid, classical genetics, no defects in polarized growth detected PMID:17431925
- CDR3 (Cdr3p): null, homozygous diploid, classical genetics PMID:9393682
- CHS8 (Chs8p): null, homozygous diploid, classical genetics PMID:14516767
- CLA4 (serine/threonine protein kinase): null, heterozygous diploid, classical genetics PMID:9259554
- CTA3 (Cta3p): null, homozygous diploid, classical genetics, no defects in polarized growth detected PMID:17431925
- FKH2 (forkhead family transcription factor): null, heterozygous diploid, classical genetics PMID:12455696
- GSC1 (1,3-beta-glucan synthase): null, heterozygous diploid, classical genetics PMID:9209021
- HCM1 (Hcm1p): null, homozygous diploid, classical genetics PMID:12455696
- HSL1 (protein kinase): null, homozygous diploid, classical genetics, at high cell density PMID:14769857; repressible, heterozygous diploid, classical genetics, wild-type cell morphology at high cell density PMID:14769857
- HYR1 (Hyr1p): misexpression, unknown ploidy, classical genetics PMID:8808922
- KRE6 (beta-glucan synthesis-associated protein): null, heterozygous diploid, classical genetics PMID:9079924
- PMT1 (dolichyl-phosphate-mannose-protein mannosyltransferase): null, homozygous diploid, classical genetics PMID:9694829
- SKN1 (Skn1p): null, homozygous diploid, classical genetics PMID:9079924
- SSR1 (Ssr1p): overexpression, heterozygous diploid, classical genetics PMID:12904553; null, homozygous diploid, classical genetics PMID:12904553
- TUP1 (chromatin-silencing transcriptional regulator): null, heterozygous diploid, classical genetics PMID:16313617
- VPS34 (phosphatidylinositol 3-kinase): null, heterozygous diploid, classical genetics PMID:11065354
- WAL1 (actin-binding protein): null, heterozygous diploid, classical genetics PMID:15075276
- XOG1 (glucan 1,3-beta-glucosidase): null, homozygous diploid, classical genetics PMID:9308184

Phenotype: cellular morphology: normal
The size or shape of cells.
